Organism: Sus scrofa
Source: Gene Ontology annotations
Aspect: cellular component
Evidence codes: IBA biological aspect of ancestor; IEA electronic annotation

Genes annotated directly (4):
- GPM6A (glycoprotein M6A): is active in, IBA
- MYO9A (myosin IXA): is active in, IBA | located in, IEA
- SHTN1 (shootin 1): is active in, IBA | located in, IEA
- SCN11A (sodium voltage-gated channel alpha subunit 11): is active in, IEA

Genes annotated directly: located in, IEA (5):
- RTN4R (reticulon 4 receptor)
- FLRT3 (fibronectin leucine rich transmembrane protein 3)
- KIF5C (kinesin family member 5C)
- KIF21A (kinesin family member 21A)
- TAOK2 (TAO kinase 2)

GO term: axonal growth cone
The migrating motile tip of a growing nerve cell axon.
Identifier: GO:0044295
Synonyms: axon growth cone
Parent terms: is a growth cone
